# Naive CD4+ T cell, Airway

Organism: Homo sapiens
Source: CellMarker 2.0
Tissue: Airway
Condition: normal

Marker genes (6):
- CCR7 (C-C motif chemokine receptor 7): experiment (PMID 33765436)
- CD27 (CD27 molecule): experiment (PMID 33765436)
- CD28 (CD28 molecule): experiment (PMID 33765436)
- CD4 (CD4 molecule): experiment (PMID 33765436)
- CD45RA: experiment (PMID 33765436)
- IL7R (interleukin 7 receptor): reported as CD127; experiment (PMID 33765436)

Cell Ontology: CL:0000895
Papers: Longitudinal profiling of respiratory and systemic immune responses reveals myeloid cell-driven lung inflammation in severe COVID-19. Immunity 2021 (PMID 33765436)
